Organism: Rattus norvegicus
Source: Alliance of Genome Resources disease annotations
Evidence codes: IEA electronic annotation

Associated genes (1):
- Fktn (fukutin): implicated via orthology, IEA based on FKTN (Hsa)

Disease: muscular dystrophy-dystroglycanopathy type B4
A muscular dystrophy-dystroglycanopathy type B characterized by muscular dystropy resulting from impaired glycosylation of dystroglycan in the absence of intellectual impairment that has material basis in homozygous or compound heterozygous mutation in the FKTN gene on chromosome 9q31.2.
Identifier: DOID:0112379
Synonyms: congenital muscular dystrophy-dystroglycanopathy without impaired intellectual development, type B4; congenital muscular dystrophy, FKTN-related; MDDGB4; MUSCULAR DYSTROPHY-DYSTROGLYCANOPATHY (CONGENITAL WITHOUT INTELLECTUAL DISABILITY), TYPE B4; muscular dystrophy-dystroglycanopathy (congenital without mental retardation), type B, 4
Parent terms: is a autosomal recessive disease; is a muscular dystrophy-dystroglycanopathy type B
